Set: PMC7505075-peerj-08-9822-s006.xlsx-Y Up DAmiRNAs Sperm Targets-Genesymbol
Species: Homo sapiens
Database: Enrichr library Rummagene signatures
Study: PMC7505075
Set type: gene sets mined from supplementary tables of open-access papers
Resource: https://rummagene.com/

Labelled up (177):
DNAJC24, EIF5, CABYR, CLGN, TSG101, CAPNS1, ADAM32, RPN2, RBM4B, RBM5, SPAG6, GOLGA4, PMFBP1, SOCS7, IFT57, SKP1, SHCBP1L, SPATA19, EAPP, GALNTL5, FAR1, GARIN1B, HDGFL1, MAGOH, RNF139,
RPS24, KLHDC2, GGNBP2, NDRG3, ATP2C1, KCMF1, HSP90AA4P, OSER1, DNAJC9, EIF2S2, UQCRH, STMN1, CWC25, AIMP1, PTGES3, CHMP5, CEP152, ZNF266, LAPTM4A, TTLL9, PTTG2, ARL14EPL, DRC2, TFDP2, LEO1,
TRIM36, EHBP1, UQCR11, RPL32, LRRD1, MRPL57, ATP5MF, ZNF706, GSG1, TSACC, RASSF8, ZRANB1, COX7A2L, ADAD1, NDUFB8, GK2, SSRP1, PTRH2, CCDC152, PDILT, GSTO2, UQCRHL, KIF27, SPATA3, KIF2A,
PLCZ1, ZNF562, TXNDC17, DRG1, LGALSL, NDUFAF3, CRYAB, PARK7, GNL2, PLD1, RPL24, HNRNPA2B1, UBXN4, TSPAN5, INSL6, KIF3A, AKAP4, TPPP2, PTTG3P, FAM170A, RPS2, SF3B1, YBX1, RPL7, RPS4X,
ODF2, CETN2, CSF3R, ENO1, HSPA13, KIF5C, ATP5PB, TEX30, NACA, YWHAZ, UQCRB, TRIM13, PALM2AKAP2, SRP72, CEP83, EIF4G2, RHOA, MEIG1, ATXN3, TAX1BP1, CCAR1, NOAZFP, ACRV1, ISCU, CFAP97,
RANBP9, RPL3, RPL34, DCTN6, DNAJC5B, ARMC10, MAP9, HSP90AA1, RPL21, SSX2IP, NUP50, USP15, DERL2, YME1L1, MRPS24, PTTG1, ARMC12, DRC9, CCDC110, CYLC1, VGLL3, SOD1, RWDD1, CCDC174, PIGF,
CCT6B, PDIK1L, CCNB2, PRKCQ, AKTIP, GDPD1, GMFG, CHN1, SRPK2, HNRNPK, CSDE1, TMBIM6, UBE2H, LPIN1, EIF3E, RPGRIP1, TMCO2, CLK4, PPP1CC, RPL14, DDX5, PTP4A1, HMGN2, ZNF561, TENT4B,
EEF1B2, TUT7
